Organism: Homo sapiens
Source: GTRD 20.06
Method: at least one ChIP-seq meta-cluster of the factor in the promoter, -1000 to +100 bp from the transcription start site

Bound genes (1151):
ASH2L, THUMPD3-AS1, MRPL19, IMPA2, YWHAB, CYB5D1, FBXW9, RPL3, SNTB2, COG8, Z93930.2, AC074050.2, SNORD100, APTX, PARD6B, AC145207.2, PPP1R10, TUBA3FP, SNORD27, CNPPD1, AC106739.1, MT-TD, WWOX, RPL41, ITGB1BP1,
SLC39A10, EEF1A1, FRYL, PILRB, RPL7A, ENSG00000253546, PPP6R3, RRM2, SPHK2, ATP5MC1, ENSG00000280211, RPS6, WDR4, H2AC7, NAA38, KRTCAP3, ENSG00000180385, MTHFS, SELENOH, MRPL20-AS1, USP8, RPL30, GMEB2, ENSG00000272916, MXD1,
NUP205, CYC1, C22orf39, SELENOI, ENSG00000260219, MIR6816, ENSG00000255513, DYNLRB1, STIL, KIAA1958, ABCA5, IKBKG, DYRK1A, RPL34-DT, MTSS2, SNORA32, AGBL5, NKIRAS1, CBLL1, H2BC8, ENSG00000167774, SSC4D, FLOT2, MATR3, PFN1,
TTLL3, H2AC11, LRFN2, PRR7, GLUL, PRAME, ENSG00000253552, SNORA24, RPL32, RHBDL1, NSFL1C, PXN-AS1, ENSG00000279509, TCP1, ENSG00000250666, ARFRP1, POLDIP3, ENSG00000267699, SNORD12B, DICER1-AS1, BCAR1, RPS15A, SLC25A10, MAN2C1, ENSG00000237077,
BX284668.6, ENSG00000205534, WDR24, SLC25A25, ENSG00000272980, RPL13A, ENSG00000230832, ARHGAP5, RNF32, CHD2, Metazoa_SRP, KAT14, ESYT1, OARD1, AHCY, RPL15, FHOD1, DNMT3A, ENSG00000279491, IRF2BP2, HSF1, THAP7-AS1, AC034102.3, NPPA-AS1, SMARCE1,
PRPSAP1, DBF4P2, LOC124905170, TAF9, DECR2, NFE2L1, RPS27AP12, SNORD58B, FIZ1, APRT, FNDC3B, IGLVV-66, LRRC59, ENSG00000224465, SNORA74D, ENSG00000280987, PHF12, NBPF1, NIP7, ZNF280A, HMGA1, CLIC1, PRPS2, H3-3B, ARRDC3,
GFER, HAGHL, FTO, TACC3, AL392046.1, SND1, CDKN1A, RNF19A, ITGAE, SNORD38A, DCXR-DT, IGLV4-3, ENSG00000277108, AKR1C1, ZNF767P, CEP95, CDK10, TMPRSS9, BOP1, MIR1302-3, ENSG00000283485, MLXIPL, ENSG00000269547, DANCR, ENO3,
ENSG00000176912, SUPT4H1, MIR5087, SNORD46, CCNL2, UBE2C, DRC9, NEK8, UROD, CCDC34, AC097480.1, ENSG00000277599, MPV17, MIR4655, CPSF1, ANXA4, PROCR, PABPC1L, RPL23A, CSNK1D, CCDC183, DSTYK, RNA5SP34, BRICD5, CD2BP2,
YIF1B, ARPC1A, BSCL2, ENSG00000274760, PPP1R3E, NOXO1, BIRC6, MSMO1, STXBP5, ZFHX3, SEC23A, NARF, AMD1, AAMDC, LOC124900306, LOC101928053, DYNC1I2, CLTCL1, ENSG00000151327, FMC1, ASPSCR1, RPL11, H2BC26, HMGB2, TLCD1,
SPRTN, MT-ATP8, ENSG00000224579, C19orf48P, NF1P6, SNORD22, KBTBD2, OAZ1, VARS1, OR2B4P, RN7SKP117, MT-TK, ENSG00000227543, MFSD11, FBXO17, GLO1, ENSG00000258591, RPS15, MT-RNR1, RAB36, UBR3, PDE7A, ENSG00000280306, SNORD58A, NUB1,
VPS52, ENSG00000255198, DDX17, ATAD3B, Z98752.4, SMG1P1, TASP1, CHD9, NOP14, PHF19, SNORD26, NUCLEOLIN, RNA5SP528, GALNS, SRSF7, LOC105375523, FMC1-LUC7L2, RPS8, NCOA3, TSPOAP1, SNORA71D, ENSG00000233720, GOSR1, TBX2, GP6,
MTND6P4, SNHG1, ENSG00000280057, CSNK1G2, AC115618.1, RPS23, PRMT1, TXLNA, SLC20A2, PLCD3, RNF149, MT-TM, FBF1, ZKSCAN2-DT, HNRNPA2B1, MIR6797, RPL35, SDHAP2, H2AC9P, ZGPAT, KLF4, ITCH, SMAD5, CCDC138, ENSG00000272273,
ZWILCH, DEF8, ENSG00000224311, SNORA33, ZNF580, AC009309.1, GDF5, ADARB1, SLC39A6, DNAJC9-AS1, SNHG32, POLG, RPL6, FUS, IGLV3-21, DAP3, LIAS, SNORD65, REPS1, TUBB, MAPK1, FAM230J, TALDO1, MIR6728, FAAP100,
RPL27, ENSG00000231655, ATF7IP2, CBX4, RAB40C, CDR2, H2AC6, PCBP2, MIR3187, AL592166.1, ENSG00000232757, ACOX3, SEPTIN7, STAT5A, APOE, SLC35B2, BAZ1A, ENSG00000258186, NFYA, ENSG00000238018, DHRS2, ENSG00000269403, RNH1, RPL12, BZW1,
RNF19B, ENSG00000201308, PPP1R35-AS1, RCC1, TOP3B, RPS13P6, SLC3A2, RNVU1-31, MIDN, MLLT10, PLIN2, SNORD99, NEAT1, SNORA50C, RPL18, SNX21, SNHG4, POLD3, EIF1, PELP1-DT, TMEM214, ENSG00000277830, DICER1, H2AC13, MPV17L,
MIR4471, OSER1-DT, RPLP2, ERRFI1, ENSG00000278217, GGA3, GPR137, SETD5, ENSG00000277967, RPF2, COL6A1, TMC4, RPS14, SSBP4, ENSG00000248861, LOC124904917, EDC4, CTBS, MT-ND2, PSMG1, ARPC5L, CSE1L, TRNT1, ATP5F1B, KRT18P5,
EIF2B1, RPL9, NACA, RILP, SNAPC5, ORMDL1, QRICH2, SMG1P3, WDR37, JMJD8, MT-TQ, WDR27, RNU6-881P, MIR3143, AC114730.1, ENSG00000272192, CDC45, AC233992.3, ASPH, ENSG00000283228, RNU6-407P, XPO6, BTK, FAM13B, WDPCP,
FKBPL, AC132872.1, SNORD88C, ENSG00000246851, EPC1, SPATA4, NOP56, EHMT1, ALDH18A1, SNORD52, PYCR3, FNDC4, Y_RNA, MOV10, PRKRIP1, ZNF276, ARL15, WHR1, CBX3, H4C9, NXF1, RNVU1-2A, DPP8, ENSG00000272502, DCXR,
GGA2, SRSF5, PNKP, UBE2L3, TPM1, LOC105373418, RNA5SP243, H2AC8, NUDT17, HCN3, SUMF2, TMED1, RACK1, CPNE1, ZNF34, CENPBD1P, PARN, AC002470.1, AL391095.3, RPS9, Z94721.1, MAML3, MIR3178, CBFB, POFUT4,
RPS19, RPL6P22, ENO1-AS1, ANKRD36, KAT8, AC005034.5, C9orf163, QRFP, TRIR, RPS10, RPL27A, DNASE1L2, AC108751.4, SNORD37, GLRX5P3, MCEE, ENSG00000236269, RO60, GOT2, COX7A2L, CCDC106, RNU1-100P, SNORD48, ACTB, RAB26,
ZNF680, FLOT1, ACTR3C, LINC02777, RPL37, THAP9-AS1, MAP3K1, ENSG00000281311, ENSG00000263963, SNORA73A, AC125611.3, ZC3H10, SET, RPL10, FGL1, HSD17B4, ENSG00000255575, SOX9-AS1, MALAT1, H2BC15, SRCAP, MT-TF, FERMT3, AC130343.2, AC135050.5,
MMP24OS, RAD17, GEMIN2, HBP1, SNORD36C, H2AC12, PATL2, AC009133.2, CNTNAP1, AL137798.1, AC073508.3, RPL35A, ENSG00000263809, FOXA1, CHERP, ACSM3, IGLV3-9, RALY, CROCCP2, SNORD36A, ENSG00000272679, SNORA17B, ADRM1, BDP1, ZNF280B,
CEP250, CCDC78, MKLN1-AS, TNRC6C, DDX39B, RPL19, UBC, PRPF40A, TATDN3, SNORA61, ENSG00000217862, SNORD110, SGSM3, MBTD1, ANGPTL4, SNORD35B, PUSL1, IFT52, AP000769.2, AK6, SCAMP3, RPS6KB1, NAP1L1, BZW1-AS1, JPT1,
SNORD2, A2M-AS1, IGLV6-57, ENSG00000233396, H2AC15, ISG20, SNORA26, SRSF2, AP000553.3, AC011495.3, CUL9, AL138831.1, SYNRG, PTOV1, ENSG00000228432, GSK3B, SLC2A4RG, MSMP, DTL, TRAV39, HDIP1, ENSG00000228265, OTX1, AC017104.3, ENSG00000229715,
COX18, KCNC3, SNORA7A, SIRT1, ENSG00000232505, DDX42, IL4R, RABGGTA, RPS2, SERPINA1, ENSG00000274381, AL356652.1, ENSG00000248015, TEKTIP1, UCKL1, KRCC1, HECTD1, SECISBP2, SELENOP, LIPT2, RPL17, ENSG00000224086, RANBP1, TMC6, MAZ,
HDDC3, GABARAP, ENSG00000279628, AURKB, DAGLA, SUCLG1, SEPTIN7-DT, AC110285.6, ENSG00000246334, EPC2, EMC3, GPS2, SIVA1, MT-TI, NOP58, HNRNPA1, THAP9, ENSG00000171714, RNA5S12, HCFC1R1, RSKR, ENSG00000236240, H2BC17, RAB31, AL031772.1,
DDX19B, RNU6ATAC18P, LRRC41, AC010325.2, TMUB1, ZBTB37, USP49, ENSG00000200084, TRIB3, SNORA72, NFE2L3, RPS13, ZNF646, NUDCD1, C5orf24, MRPL18, SNORD55, ENSG00000197912, TNRC18, OSER1, H2BC21, ENSG00000280041, PRPF8, ENSG00000267395, B2M,
SCRIB, PILRA, SRP54, SLC38A2, WFDC10A, PYGM, TSPAN31, SERTAD2, KDM4B, SELL, SLC35F5, HIRA, SLMAP, AGBL5-AS1, ENSG00000282988, ZNF398, H2BC11, RSPH14, SNORD12, SIX5, RAB37, PCNA, SEMA7A, MIR645, SNORD70B,
MT-ATP6, IDUA, TM9SF1, DHRS4L2, ENSG00000278952, SNORD38B, ZNFX1, NARF-AS2, SMARCC1, LINC01970, TRAV23DV6, MIR17HG, AC079305.1, DNTTIP2, AC009065.1, IMMT, CHMP1A, MED15, SSR4P1, THOC6, ACAP3, AC104129.1, MIEN1, SNORD96A, HIST1H3B,
CDS2, SRP72, ENSG00000234771, AP000553.2, TRAV22, COMT, P2RX6, ZFPM1-AS1, TMEM223, NDST2, MIR7111, AP001628.1, RPL36A, DEAF1, HLF, HNRNPC, AC097724.1, AC010198.1, AAK1, B3GALT4, AF129408.1, NFE2L2, ARL6IP4, NAIF1, AIF1L,
AC018761.2, IGLV1-47, AC012313.7, PSMD3, LOC124904890, PLD1, ENSG00000236540, WDTC1, AC006450.2, HNRNPAB, ARL6IP6, H2BC7, ENSG00000260497, EVA1A, TSPYL4, SNAP47, AC005726.1, PTPN23-DT, RBM39, NUP214, GCAT, SNORA77B, PHAF1, MAGEF1, H2BC4,
ACKR2, NME2, CD63, API5, ENSG00000229988, MTHFR, SNHG3, MAFF, ROCK2, VARS2, SRSF10, SEPTIN5, MRPS18B, TIGD5, TYMP, WASF2, MASCRNA, RING1, ARHGAP26, ATG16L2, ENSG00000187172, LIMS2, AMBRA1, ECHDC2, MSL1,
JSRP1, HSP90AB1, PIDD1, PRRT3-AS1, BRD7, EEF2, BCRP2, SREBF1, SRSF6, LINC01029, RPL8, RBM3, ENSG00000277752, AC083880.1, EPS8L2, LINC00612, DLG4, NCKAP5L, PRAME-AS, GYS1, SNORA10, IDI1, MIA2, FASN, CLK1,
DGKQ, EFHB, ENSG00000213178, MCM7, MDM4, ENSG00000261130, NUDCD2, ZNF76, ZNF581, RNA5SP242, NLRX1, MT-TS1, SLC44A4, ZNF524, STRBP, PLPPR3, ENSG00000186301, SNORA70, RETREG2, MPPE1P2, UFD1-AS1, SAP25, AC243585.2, AC110769.1, SNORD25,
GALK2, ELP2, BOLA1, GEMIN6, ENSG00000267858, ARPC1B, SNORA78, SLC16A3, STAT5B, MIR6832, SNORD32A, CPT1C, SNORA44, ZNF668, AC096921.2, H4C4, H2BC12, YPEL1, CEMP1, ENSG00000246323, RSF1, SACK1E, ENSG00000272455, PYGL, DEPP1,
SCARNA2, ABL1, LRSAM1, MIR142HG, AP001437.1, MT-TP, VMP1, PPIL2, ZEB2, MIR126, H2AC20, NECAB3, RNU4-2, USP41P, SNORD84, DSP-AS1, ILF2, DHX35, TFPI, SYCE2, DDAH2, DNAJB4, CBLL1-AS1, FGFR4, TUT4,
C5orf15, MRPL49, ENSG00000230021, SLC38A10, AC006547.2, CD68, RPL8P5, YJU2B, AC254633.1, RRAS, PLK3, CD320, NUDT3, PDXDC1, RPLP0, AC024267.6, C6orf47, MPHOSPH10, GSK3B-DT, EEF1D, THAP7, CCDC47, FABP1, MEPCE, KMT2E,
CISD3, WEE1, SIL1, PBLD, SNORD28, RPS3, SNORA52, YDJC, RPS5, SMIM47, ENSG00000225741, GAS5, ZNF341, PABPN1, MRPL40, G6PD, LCAT, UTP4, GP1BB, AC009032.1, PRRC2A, A2M, PYGO2, NFKBIZ, AC142472.1,
AC112907.3, FASTK, LINC00261, DNAJB1, AMZ2P1, ING5, PIPOX, HSPA8, EIF4A2, RBM12, SNORD12C, CCDC163, INPP5A, NSL1, RPS3AP37, PPM1F, EIF4G2, HAAO, SNORD14B, COCH, MTCO3P12, HASPIN, BCR, RPL17-C18orf32, CEP43,
CBX1, MAT2A, RPL13, POLD1, QKI, MIR1226, CUL7, RNU6-225P, FAM76B, TUBB2A, MIR4512, CAPRIN2, SNORD15A, HM13, HMOX2, SCG5, TCEA2, RPL39, SNORD42B, ENSG00000231294, SLC35H1, ENSG00000211678, EXOG, CBX5, KANSL1L,
GNMT, RNF44, ST3GAL6, TSPOAP1-AS1, YWHAZ, NUP85, DHRS4-AS1, SNORD30, SVIL, ENSG00000226595, CACYBP, CUTALP, ENSG00000275592, PDAP1, DDX39B-AS1, GCKR, SNUPN, TRAPPC14, TRMT2A, SLC50A1, ENSG00000280607, LBX2, RPGRIP1L, SNORD59A, MBD2,
TFRC, PPP1R15A, SEC13, RPL32P3, ENSG00000276470, AC110769.2, NFE2L1-DT, CCR10, HMGN2, NRDC, TOE1, SPAG4, DHPS, SQSTM1, NPB, DUX4L18, SNORD104, P4HB, SLC25A6, DDX5, ARFGAP2, SNHG8, TNFSF10, ARHGDIA, SRCIN1,
ACADVL, TMEM240, ENSG00000254308, ENSG00000226886, HNRNPL, BKGD, HNRNPH1, IGLV3-32, BPTF, HDLBP, HAPSTR1, DGAT1, ENSG00000275646, ENSG00000245322, MTND5P11, MMACHC, AC103591.3, CYREN, RPS16, ZCWPW1, ELAC1, PKMYT1, MIR3190, RPL18AP6, ENSG00000254054,
ENSG00000272145, ERCC4, ZFAS1, AC105137.2, PAQR4, CHMP2A, RPS24, SNORD49A, SNHG29, TARDBP, AC124283.1, RPL26, ZFP90, RPL38, ENSG00000230185, GADD45A, XBP1, AFG3L1P, STIM1, NOS1AP, RNU6-541P, SNORD36B, AC245140.2, PRAMENP, NOL3,
LINC01287, SNORD101, MORF4L1, ZNF7, LZTR1, AC015813.1, DXO, RPL5, EIF4A1, ENSG00000277524, ZNF446, ZKSCAN2, MUTYH, TUFMP1, AL360270.3, PMS1, SNORA25, SLC38A2-AS1, SP3, PSEN2, MIMT1, ENSG00000271380, XPO7, ENSG00000272250, TEDC1,
LUC7L2, AL356488.2, NDUFAB1, ZDHHC8, NDUFV3, NDUFA7, AXIN2, MT-CO2, SNORA64, ENSG00000216331, SMPD4P1, PLA2G12A, AC074212.1, EFEMP2, SPHK1, CEP68, MAP3K4, CLDND2, SEPTIN2, SLC4A2, TM4SF1, ENSG00000223470, ENSG00000271853, PLXNB1, UBB,
SLC33A2

Factor: SNRNP70 (small nuclear ribonucleoprotein U1 subunit 70)
